Organism: Mus musculus
Source: Gene Ontology annotations
Aspect: biological process
Evidence codes: IEA electronic annotation

Genes annotated directly (1):
- Epm2a (epilepsy, progressive myoclonic epilepsy, type 2 gene alpha): involved in, IEA

Further genes annotated to more specific terms (251):
2610042L04Rik, Acp4, Adar, Adarb1, Adipoq, Adora2a, Ager, Agt, Aida, Ajuba, Akap1, Akt1s1, Angpt1, Ankle2, Apc, Arpp19, Arrb1, Atg14, Atxn1, Atxn7, Bag1, Bag4, Bak1, Bax, Bdkrb1,
Bdkrb2, Birc3, C9orf72, Cactin, Cadm1, Cadm4, Casp3, Cav1, Cav3, Ccnb1, Cd109, Cd300a, Cdk5rap1, Cdk5rap2, Cdk5rap3, Cdkn1a, Cdkn1b, Cdkn2a, Cdkn2c, Ceacam1, Cep43, Cep85, Chmp6, Chp1, Cib1,
Cnksr3, Coro1c, Cox11, Csk, Ctdsp1, Ctdsp2, Ctdspl, Dapk1, Daxx, Dbndd2, Ddr2, Deptor, Dmtn, Dnaja1, Dnajc3, Drd1, Drd2, Drd5, Dtnbp1, Dusp10, Dusp6, Dusp7, Dvl1, Dynll1, Dyrk1a,
Errfi1, Fabp4, Fbln1, Fbxo7, Fem1a, Fkbp8, Gadd45a, Gadd45b, Gadd45g, Garem1, Gbp4, Gckr, Gfra2, Ggnbp2, Gprc5a, Grk2, Gsk3b, Gskip, Gstp1, Gstp2, Hgf, Hipk3, Hmgcr, Hnf1a, Hnf4a,
Hnrnpu, Hspa4, Ibtk, Ift54, Igf1, Igfbp3, Il18, Il2, Il6, Ilk, Impact, Inca1, Inpp5j, Inpp5k, Inppl1, Insm1, Insr, Iqgap1, Itgb1bp1, Jun, Kat2b, Kirrel1, Kirrel2, Klhl31, Lats1,
Lats2, Lrrk1, Lyn, Mapk7, Mapk8ip1, Mas1, Mast3, Men1, Met, Mfsd8, Midn, Mir26a-1, Mir26a-2, Mir26b, Mllt1, Mstn, Mtor, Nf1, Nf2, Niban1, Nnt, Nolc1, Npm1, Nppa, Nprl2,
Nup62, Obox4, Ogt, Paqr3, Pard3, Pard6a, Parp14, Pax6, Pbk, Pcp4, Pdcd4, Pebp1, Pecam1, Pibf1, Pkia, Pkib, Pkig, Pkn1, Plec, Ppargc1a, Ppia, Ppm1e, Ppp1r15a, Ppp1r15b, Ppp4c,
Ppp5c, Prdx3, Prkar1a, Prkca, Prkdc, Prkn, Prkrip1, Prpsap1, Prr5l, Psen1, Psen2, Pten, Ptgis, Ptk6, Ptpn1, Ptpn13, Ptpn2, Ptpn22, Ptpn5, Ptpn6, Ptprc, Ptprj, Pycard, Rabgef1, Rassf2,
Rb1, Rgn, Rgs14, Rps23rg1, Rtraf, Samsn1, Sfrp1, Sfrp2, Sfrp5, Sh2d1b1, Sh3bp5, Shb, Sirt1, Sirt2, Slfn1, Slit2, Smyd3, Socs1, Socs4, Socs5, Spag9, Spink1, Spry1, Spry2, Spry4,
Srcin1, Stk38, Taf7, Tardbp, Tfap4, Thy1, Tigar, Tmed2, Tmem132c, Tmem225, Trib3, Trp73, Tsc2, Tsg101, Ttc36, Ubash3b, Uri1, Vps25, Wee2, Wnk1, Wnk4, Zbed3, Zc3h12a, Zfp418, Zfyve28,
Zgpat

GO term: negative regulation of phosphate metabolic process
Any process that stops, prevents, or reduces the frequency, rate or extent of the chemical reactions and pathways involving phosphates.
Identifier: GO:0045936
Synonyms: down regulation of phosphate metabolic process; down-regulation of phosphate metabolic process; downregulation of phosphate metabolic process; negative regulation of phosphate metabolism
Parent terms: is a negative regulation of metabolic process
Regulates: negatively regulates phosphate-containing compound metabolic process
Child terms with annotated genes: negative regulation of dephosphorylation (12); negative regulation of phosphorylation (244)
